Organism: Mus musculus
Source: miEAA, GO Annotations indirect mature

microRNAs (28):
- mmu-miR-541-5p
- mmu-miR-26a-5p
- mmu-miR-3089-5p
- mmu-miR-1896
- mmu-miR-1195
- mmu-miR-19b-3p
- mmu-miR-709
- mmu-miR-3100-5p
- mmu-miR-301b-3p
- mmu-miR-181a-5p
- mmu-miR-9-5p
- mmu-miR-450b-3p
- mmu-miR-466i-5p
- mmu-miR-466l-5p
- mmu-miR-340-5p
- mmu-miR-5127
- mmu-miR-17-5p
- mmu-miR-1199-5p
- mmu-miR-136-5p
- mmu-miR-24-3p
- mmu-miR-150-5p
- mmu-miR-871-5p
- mmu-miR-7b-5p
- mmu-miR-149-5p
- mmu-miR-466d-5p
- mmu-miR-466k
- mmu-miR-1b-5p
- mmu-miR-298-5p

microRNA set: phosphatidate cytidylyltransferase activity (GO:0004605)
